GO term: poly(A)+ mRNA export from nucleus
Species: Nakaseomyces glabratus CBS 138
Database: Gene Ontology annotations
Description: The directed movement of poly(A)+ mRNA out of the nucleus into the cytoplasm.
Identifier: GO:0016973
Synonyms: poly(A) mRNA export from nucleus; poly(A)+ mRNA export from cell nucleus; poly(A)+ mRNA export out of nucleus; poly(A)+ mRNA transport from nucleus to cytoplasm; poly(A)+ mRNA-nucleus export
Parent terms: is a mRNA export from nucleus
Aspect: biological process
Evidence codes: IEA electronic annotation

Genes annotated directly: acts upstream of or within, IEA (8):
- CAGL0A03117g
- CAGL0D03674g
- CAGL0F00319g
- CAGL0H10494g
- CAGL0I08063g
- CAGL0J06776g
- CAGL0L09130g
- CAGL0M09251g
